Organism: Rattus norvegicus
Source: Alliance of Genome Resources disease annotations
Evidence codes: IEA electronic annotation

Associated genes (1):
- Krt14 (keratin 14): implicated via orthology, IEA based on KRT14 (Hsa)

Disease: epidermolysis bullosa simplex 1C
An epidermolysis bullosa simplex that is characterized by skin blistering that begins anytime between childhood and adulthood and is usually limited to the hands and feet and that has material basis in heterozygous mutation in the keratin-14 gene (KRT14) on chromosome 17q21.
Identifier: DOID:0080510
Synonyms: Acral Form EBS; EBS1C; Epidermolysis Bullosa of Hands and Feet; epidermolysis bullosa simplex 1C, Weber-Cockayne type; epidermolysis bullosa simplex localized type; epidermolysis bullosa simplex Weber-Cockayne type
Parent terms: is a autosomal dominant disease; is a epidermolysis bullosa simplex
